Gastroschisis
Homo sapiens, Enrichr library Rare Diseases AutoRIF ARCHS4 Predictions

Set type: genes associated with a disease
Resource: https://amp.pharm.mssm.edu/geneshot/

Genes (200):
HNF4A, C6, ADH6, PC, FTCD, LASP1, CYP2E1, C5, ACOX2, SLC39A14, SURF4, APOC1, RXRA, AKR1C4, UPF1, RRBP1, DNM2, APOC4-APOC2, LRP5, ORM2, PRODH2, MOGS, SERPINF2, SCAF1, ZDHHC5,
NECTIN2, MINK1, ADH1A, NUCB1, F9, TDO2, HPR, TF, CYP2D6, ERF, CYP2C8, CERS2, BAAT, IL13RA1, PLEKHM2, ALB, POR, C4B, SLC22A1, ABCD1, CTDSP1, GLYCTK, VTN, FURIN, UGT1A4,
GAA, MBL2, CLPTM1, LAMP1, HPD, CYP4F2, TMEM63B, PLG, ASGR2, ANAPC2, C4A, AGXT, C8A, SELENOP, HPX, PCK2, RP4-608O15.3, ABCG8, ACADVL, ANGPTL3, FGA, MAPKAPK2, TGOLN2, APOC3, EPHX1,
C4BPA, UROC1, OAF, HGFAC, TMPRSS6, NDST1, APH1A, EPS8L2, SLC4A2, SLC38A10, GRINA, F12, TMEM127, FGL1, ARHGEF11, ITIH4, CPB2, OTC, F2, GAK, NR1H4, MGAT4B, CFB, HSD17B6, NAGLU,
INF2, AFM, CHPF2, SLC22A7, SERPINA1, ANG, ACAA1, SERPIND1, MST1, SEC61A1, BCL3, ADH1C, GLUD1, PLXNB2, SLC38A3, GNB2, APOC2, SLC2A2, SLC26A1, NR1I2, SLC39A7, AGT, TMEM259, C1RL, UGT2B4,
SEC16B, SDF4, ATRN, ALDH4A1, ASL, TNIP1, SLCO1B1, PPP6R2, RAB35, SBNO2, ISY1-RAB43, ITIH1, F7, LRP10, AKT1, DPYS, KIAA2013, SERPINC1, GJB1, HAO1, PCYT2, SAA4, HGD, KHNYN, PNPLA6,
SEPHS2, ZSWIM8, ITIH3, SLC12A4, APOH, RUSF1, TAOK2, C2, C8B, RP5-966M1.6, APOA5, FGG, INHBC, AMBP, TPCN1, CYP2C9, MTND4P20, TMBIM1, PROC, WDR81, MGAT1, OGFR, CHMP4B, CLCN7, ORM1,
UGT2B10, RAB5C, UGT2B7, HPN, ARHGEF10L, NOP9, SERPINA4, ACSM5, CFHR5, C3, F11, PAH, H6PD, KNG1, FGB, MAT1A, SEPTIN9, P4HB, COL18A1, CYP4A11, ARG1, OSGIN1, ARFGAP1, G6PC1, CLUH
